Transcription factor: Ctcf (CCCTC-binding factor) (part 5 of 9)
Species: Mus musculus
Database: UniBind robust binding sites
Method: ChIP-seq peaks with a well-placed motif match, within 1000 bases of a transcription start site; from most of the collection's experiments

Genes with a site, most supported first, continued:
Prkd3, Eml4, ENSMUSG00000117628, Ttc7, 4833418N02Rik, Calm2, ENSMUSG00000117414, Bambi, Gm24292, Kctd1, Nrep, Gm10549, Ankhd1, Tmco6, ENSMUSG00000103081, C330018D20Rik, Rps14, Arhgef37, Apcdd1, Ska1, Setbp1, Slc66a2, Cpt1a, Gm54420, Znhit2,
ENSMUSG00000052188, Vegfb, Tmem179b, Bscl2, Aldh1a7, C330002G04Rik, Entrep1, Ric1, A930007I19Rik, Tm9sf3, Gm50194, BC037704, Adrb1, Pdzd8, Gad2, Tmem210, Man1b1, Rabl6, Brd3, Ier5l, Psmd5, Zeb2, Lypd6b, Galnt13, Cers6,
Wipf1, Itgav, Fam171b, Med19, Tmx2, Gm28635, ENSMUSG00000082908, Madd, Chst1, Cat, Fbxo3, 4931422A03Rik, Cd59a, Dph6, Gm13972, Gm25514, Inafm2, Spint1, Ino80, Mapkbp1, Ehd4, Mfap1b, Duoxa1, Sqor, Smox,
Ism1, Xrn2, Nkx2-4, Tpx2, Sack1d, Ncoa3, Gm11464, Lama5, Ythdf1, Rgs19, E2f5, Pld1, Rab33b, Gm38160, B430305J03Rik, Rapgef2, 6430573P05Rik, Gm37377, Them4, Pip5k1a, Anp32e, Sf3b4, Pias3, Gm22341, Cyb561d1,
ENSMUSG00000081499, Abcd3, Arhgap29, Bcar3, Ap1ar, Gm43653, Gm23011, Ssx2ip, Spata1, Gng5, Rps20, Ufl1, Lyrm2, Aqp3, Sigmar1, Or13c9, Gm12512, Lpar1, Gng10, ENSMUSG00000107513, Kank4, Dock7, Dnai4, Yipf1, Zyg11b,
Gm23230, Hpdl, Zswim5, Ptch2, Ptprf, Lao1, Mycbp, Ago4, Yars1, S100pbp, Dnajc8, Gm24762, Zdhhc18, Maco1, Wnt4, ENSMUSG00000110067, Prdm2, ENSMUSG00000082779, Zfp982, Mfn2, Pgd, Ctnnbip1, Gm10564, Tmem240, 1500002C15Rik,
Tas1r3, Gsap, Gm43566, Tomm7, Tmub1, ENSMUSG00000105858, Kmt2c, Emilin1, Cad, Prom1, Lap3, Gm43178, Sepsecs, Klhl5, Ugdh, Fryl, Kdr, Grsf1, Nup54, Hpse, Nudt9, Lrrc8b, Tgfbr3, Pole, Pxmp2,
Coro1c, Cit, Wsb2, Ksr2, Diablo, ENSMUSG00000105875, Tmed2, Rimbp2, Psph, Cct6a, Vkorc1l1, Pom121, Snx8, Zfp316, BC030343, Gm37321, Gm37728, Mkln1, Mkln1os, Osbpl3, Creb5, Kdm3a, St3gal5, Tgoln1, Mob1a,
Figla, Gm44414, Cnbp, ENSMUSG00000107798, Eefsec, ENSMUSG00000107561, Abtb1, Mcm2, Nr2c2, Gm23035, Suclg2, Foxp1, Gxylt2, Tmcc1, ENSMUSG00000118520, Gm44260, Gm5112, Tapbpl, Gm43636, Rpl18-ps2, Dusp16, Aebp2, Tmc4, Leng8, D030047H15Rik,
Gm15873, Zfp78, Peg3, Usp29, ENSMUSG00000098657, Zfp418, Zc3h4, Dedd2, Gm44641, Sertad3, Map3k10, Lgals7, Dpf1, Zfp84, Cebpg, ENSMUSG00000108333, Slc7a10, Zfp507, E130304I02Rik, Syt3, Atf5, ENSMUSG00000074141, Nup62, Mir707, Gm23585,
Ppfia3, Mtag2, Bax, Gabrb3, Gm44813, Gm44967, Gm45175, Gab2, Gm45312, Ascl3, Wee1, Ctr9, Tmc7, Mapk3, Gm10584, Fam53b, Col4a1, Col4a2, Cln8, Slc25a15, Fgfr1, Star, Vps37a, Cnot7, Slc35e1,
ENSMUSG00000097000, Arhgap10, ENSMUSG00000097882, Otud4, Smarca5, Tbc1d9, ENSMUSG00000074228, Nfix, Gadd45gip1, Zfp791, Amfr, Terb1, Ripor1, Pla2g15, Chtf8, Utp4, Derpc, ENSMUSG00000090039, 4933408N05Rik, Zdhhc7, A130014A01Rik, ENSMUSG00000091952, Arv1, Ttc13, Shfl,
Zfp653, Gm16845, Gm49318, Sc5d, Zw10, ENSMUSG00000105991, Tspan3, Ptpn9, Arih1, Tmem202, Paqr5, Rab11a, ENSMUSG00000111712, Rasl12, Oaz2, Gtf2a2, Pygo1, ENSMUSG00000088908, Prss35, Gm25607, ENSMUSG00000086296, Acy1, Gm37247, Cdc25a, Smarcc1,
Ubp1, Gm17396, Oxsr1, Trak1, ENSMUSG00000110751, Wdr13, Zdhhc9, Gm23258, Ikbkg, Rpl36a, Shroom2, Rps6ka3, Nhs, Gm28972, Snhg6, Arfgef1, Eloc, D030040B21Rik, Tram2, Gm28287, Prim2, 1700001G17Rik, Imp4, Vma22, ENSMUSG00000102231,
Unc50, Coa5, Chst10, Tgfbrap1, Dnah7c, Dnah7a, Ccdc150, Hspd1, Hspe1, Trak2, Tmem237, ENSMUSG00000097573, Bmpr2, Ica1l, Wdr12, Gm28981, Fn1, Apol7d, Wnt10a, Obsl1, Gm38265, Twist2, Pam, Rnf152, Gm17634,
Yod1, Pik3c2b, Etnk2, Adipor1, Klhl12, Gm37935, Kdm5b, Nek7, ENSMUSG00000096851, Gm15479, Arpc5, Teddm2, Glul, Mir8114, Nphs2, Axdnd1, ENSMUSG00000104111, Sft2d2, ENSMUSG00000091393, Uck2, Aldh9a1, Dusp12, Gm26620, Adamts4, Pld5,
Adss2, Gm24405, Cnih3, C130074G19Rik, Tgfb2, Gm29491, Flvcr1, Gm21321, Stxbp5, ENSMUSG00000112146, Hey2, ENSMUSG00000087891, Grik2, Gm48123, Ddit4, Unc5b, Ppa1, Kifbp, ENSMUSG00000105203, Rufy2, ENSMUSG00000037747, Mcm3ap, Ybey, Tspear, Gatd3a,
Trappc10, Or7c70, Hcn2, Gm17134, Mfsd12, Appl2, ENSMUSG00000112326, Nup37, Parpbp, Chpt1, Nedd1, Ndufa12, Ppp1r12a, Zdhhc17, Tbc1d30, Mirlet7i, ENSMUSG00000112237, ENSMUSG00000112446, Cs, Gm12592, Morc2a, Cabp7, Xbp1, Ramp3, Vstm2a,
Actr2, Aftph, Mtif2, Psme4, Nprl3, Sqstm1, Zfp2, Hnrnpab, Jade2, Rad50, Slc22a4, Ccdc69, Trim11, 2310058D17Rik, Ncor1, Map2k4, Odf4, Borcs6, Kcnab3os, Slc25a11, Rnf167, Ccdc92b, Gm16032, Ywhae, Git1,
Nufip2, Nlk, Ksr1, Suz12, Cct6b, Zfp830, Dhrs11, 4930502E09Rik, Ggnbp2, Mir301, Ca10, Phospho1, Atp5mc1, Mir152, Snora21, Rpl23, Fbxl20, Med1, Rara, Smarce1, Odad4, Wnk4, Dcakd, Gosr2, C130046K22Rik,
ENSMUSG00000082706, Ddx42, Ccdc47, 1810010H24Rik, Gm11719, Slc16a6, Arsg, ENSMUSG00000087393, Mrpl58, Trim47, Jmjd6, Mettl23, Syngr2, Gm20708, Chmp6, Tepsin, Ndufaf8, Mrpl12, Alyref, Anapc11, Dcxr, Cybc1, Ubxn2a, Rad51ap2, Lpin1,
Pdia6, Hpcal1, Grhl1, Gm29541, F730043M19Rik, Twist1, ENSMUSG00000091007, Sptssa, Ralgapa1, ENSMUSG00000046747, ENSMUSG00000092949, Nkx2-1, Gm5653, Mdga2, Psma3, Rtn1, Dhrs7, Dbpht2, Sptb, Gm47752, Acot2, Nrxn3, Calm1, Btbd7, Otub2,
Begain, Cdc42bpb, Klc1, Ppp1r13b, Siva1, Ighv3-3, Esyt2, Dip2c, Zmynd11, Gm30239, Trim27, Zkscan3, Hfe, Dusp22, Fars2, Lyrm4, Gm47061, Tmem170b, ENSMUSG00000100071, Jarid2, Atxn1, Nfil3, Simc1, Arl10, Lman2,
Neurog1, Smad5, ENSMUSG00000098614, ENSMUSG00000098732, Qng1, Naa35, Slf1, 2210408I21Rik, Polr3g, Mblac2, Rps23, Homer1, Polk, Cert1, Naip6, ENSMUSG00000052293, Ccnb1, Pik3r1, Map3k1, Plpp1, 4930544M13Rik, ENSMUSG00000079391, ENSMUSG00000090707, Pxk, Thoc7,
Slc4a7, Ngly1, Top2b, Zmiz1, Gm47920, Arhgef3, Stimate, Uqcc5, Gdf10, Ccser2, Ptger2, Gm49364, Cdkn3, Ap5m1, Exoc5, Chd8, Btf3-ps18, Zmym5, Fgf9, Rcbtb1, Cab39l, Setdb2, Gm47810, Tnfrsf19, Rnaseh2b,
Mtmr9, Itm2b, Gtf2f2, Gm49001, ENSMUSG00000089365, Bora, Mzt1, ENSMUSG00000100172, Uchl3, Lmo7, ENSMUSG00000053821, Farp1, Tm9sf2, ENSMUSG00000085615, Rida, Pop1, Pabpc1, Klf10, Lrp12, Trps1, Gm15943, Fbxo32, Fam91a1, Mtss1, ENSMUSG00000099295,
St3gal1, Ptk2, Gm49066, Adgrb1, ENSMUSG00000093340, Mroh6, Ppp1r16a, ENSMUSG00000095245, Ift27, Tmem184b, Kdelr3, Nptxr, Mgat3, A430088P11Rik, Desi1, Shisa8, Gm46495, Pnpla3, Parvb, Phf21b, 1810021B22Rik, Trabd, ENSMUSG00000116058, Rhebl1, ENSMUSG00000116250,
Acvr1b, Gm49434, ENSMUSG00000052414, Ppl, Rmi2, Mapk1, Ap2m1, Tra2b, Dgkg, Bcl6, Gm37419, 4632428C04Rik, Fam43a, Acap2, Ppp1r2, Mylk, Iqcb1, Gpr156, Rmp64, Cblb, Zbtb11, ENSMUSG00000102101, Tfg, Dcbld2, ENSMUSG00000086827,
4930453N24Rik, Zfp654, D16Ertd472e, Jam2, Gabpa, Atp5pf, Cct8, B130034C11Rik, Il10rb, Donson, Gm10785, ENSMUSG00000088269, ENSMUSG00000116691, Snx9, Gm2808, Chd1, Rab26, ENSMUSG00000117423, Spsb3, Nubp2, Telo2, Uqcc4, Stub1, Mcrip2, Ilrun,
Mtch1, Zfand3, Gm50019, ENSMUSG00000097305, H2-D1, ENSMUSG00000098716, H2-T24, Or14j1, Cd2ap, Mrpl14, Tmem63b, ENSMUSG00000117287, Mrpl2, Klc4, Trerf1, Tomm6os, Mydgf, ENSMUSG00000092908, Gm50021, Crim1, Cebpz, Ndufaf7, Qpct, Kcng3, Thada,
Six3, Gm28528, Msh6, Arhgap12, Wac, ENSMUSG00000117505, Mib1, Sft2d3, Pura, Sra1, Ccdc112, Chsy3, Smim3, Rbm22, Gm50128, Txnl1, Pmaip1, Mppe1, Cep76, Cep192, 4930549G23Rik, Tcf4, 4930503L19Rik, Stard6, Smad4,
Elac1, Smad2, Katnal2, Pias2, Gm26014, F830208F22Rik, Mrpl21, Ighmbp2, Ppp6r3, Gstp3, Rce1, Slc29a2, Cd248, Yif1a, Cdca5, Zfpl1, Atg2a, Rps6ka4, Gpr137, Bad, Spindoc, ENSMUSG00000099923, Lrrc10b, Tmem216, Tmem138,
Cyb561a3, A430093F15Rik, Or5b99, Pcsk5, Zng1, Kank1, Brd10, Gm50233, Slc16a12, Slc35g1, Frat2, Ubtd1, Slc25a28, Hps6, Ldb1, Pitx3, Gsto2, Gm36339, Shtn1, Nanos1, Frmd4a, 4930426L09Rik, Pip4k2a, Acbd5, Qsox2,
Gpsm1, Card9, Surf6, Fubp3, Slc25a25, ENSMUSG00000108210, Rnd3, Pkp4, Ccdc148, Tlk1, Sp3, Hnrnpa3, Gm24574, Zfp804a, Or5w15, Or12e16-ps1, Ckap5, Alkbh3, Prr5l, Slc1a2, Caprin1, Tcp11l1, Rcn1, Mpped2, Emc4,
Rpusd2, Gm28042, ENSMUSG00000087458, Jmjd7, Haus2, Lrrc57, Serf2, Wdr76, Myef2, Cep152, Trpm7, Blvra, Mertk, ENSMUSG00000103532, Ckap2l, Gm14023, Plcb1, Jag1, ENSMUSG00000085071, Acss1, Vsx1, Abhd12, Nol4l, Mapre1, Itch,
Mtcl2, Rbl1, Rpn2, Mroh8, Spint5, Zswim1, Zfp64, Pmepa1, Pmepa1os, Ankrd60, Osbpl2, Slc17a9, Gm17806, Snx16, Sec62, ENSMUSG00000097786, Slc7a14, Gnb4, Mrpl47, Ankrd50, Wwtr1, Commd2, Serp1, Eif2a, Selenot,
Gmps, ENSMUSG00000103695, Etv3, Crabp2, Mex3a, Zbtb7b, Gm24608, Ltap1, Jtb, C2cd4d, Oaz3, Snx27, Pi4kb, ENSMUSG00000085956, H2ac21, Gm15444, Txnip, Pex11b, Gm42957, 4930573H18Rik, Gm22826, Kcnd3, Kcnd3os, Kcna2, Kcnc4,
ENSMUSG00000049231, Snx7, Snora24, Tifa, Col25a1, Ube2d3, 4930539J05Rik, Dnajb14, Adh5, Slc44a5, Negr1, ENSMUSG00000085084, Ndufaf6, Pdp1, 1700123M08Rik, Ripk2, Parail, Slc35a1, Bag1, Chmp5, Dcaf12, Arhgef39, Trmo, Mexis, Gm23745,
Rad23b, Ctnnal1, Ecpas, E130308A19Rik, Rasef, ENSMUSG00000085034, Ptprd, Ccdc171, Mysm1, ENSMUSG00000086251, ENSMUSG00000092763, Ssbp3, Kti12, Cdkn2c, Gm12830, Slc6a9, Rlf, Mnmip1, Gm12935, Adgrb2, Tmem200b, Gm50475, Ptafr, Man1c1, Gm24362,
Tcea3, Kdm1a, Hspg2, Rap1gap, Pla2g2c, Sdhb, Atp13a2, Szrd1, Zbtb17, Casp9, Mir7021, Dhrs3, ENSMUSG00000082334, ENSMUSG00000082248, Rere, Phf13, Dffb, Cep104, Trp73, Krit1, Ankib1, Sri, Abcb1b, Gm5106, Abcb4,
Dmtf1, Gnai1, Phtf2, Tmem60, Rsbn1l, A630072M18Rik, ENSMUSG00000088359, ENSMUSG00000104190, Smarcd3, Actr3b, Paxip1, ENSMUSG00000106558, Eif2b4, Snx17, Nrbp1, Gm9970, Gpn1, Ppp1cb, Yes1, ENSMUSG00000107277, Nkx1-1, Rgs12, Sh3tc1, D5Ertd579e, ENSMUSG00000072962,
Zcchc4, Rell1, ENSMUSG00000107050, Tmem33, Gm40314, Slc30a9, Tec, Slc10a4, Ythdc1, Rchy1, Thap6, Sdad1, Septin11, Gm43173, Paqr3, Tmem150c, Arhgap24, Klhl8, ENSMUSG00000106438, Pigg, Gm43081, Gm35315, Pitpnb, ENSMUSG00000099219, Gm27680,
Mn1, Ssh1, ENSMUSG00000106838, Cabp1, Coq5, 1110006O24Rik, Ddx54, Rita1, Trafd1, Gm42020, Adam1a, Gm42878, Sh2b3, P2rx4, Camkk2, Gm43684, Orai1, ENSMUSG00000106555, Setd1b, Gm42651, Gm43339, Ccdc92, ENSMUSG00000104932, Gm43604, 4933404O12Rik,
Trip6, 6330418K02Rik, Dnaaf5, ENSMUSG00000086873, Cox19, Zfand2a, Amz1, Smurf1, Rnf6, Cdx2, Ppp1r9a, Asns, ENSMUSG00000088885, Tmem229a, Snd1, Tspan33, Rncr4, Podxl, Zc3hav1l, Trbv30, Gm25283, Zfp212, AI854703, Cbx3, Wipf3,
Mturn, Gm28402, Ghrhr, Ccser1, ENSMUSG00000097924, Vmn1r32, Gm25260, Thnsl2, Mthfd2, Gm43890, Gm18862, Gmcl1, Gm44036, Nfu1, Gm15612, Edem1, Setd5, Gt(ROSA)26Sor, Ttll3, Prrt3, Tatdn2, Atp2b2, Zfp239, Bid, Slc6a12,
C1s2, Zfp384, Gabarapl1, ENSMUSG00000097675, Crebl2, Cdkn1b, Abcc9, Itpr2, Gm15779, Cox6b2, Vmn1r80, Napa, Gm29443, Slc1a5, Hif3a, Clasrp, Erf, 4732471J01Rik, Egln2, Rab4b, Snrpa, Actmap, ENSMUSG00000082016, Selenov, Zfp36,
Paf1, Med29, Fbxo17, Rgs9bp, Gm17217, Gm6871, Shank1, Gm45619, Mamstr, E2f8, Gm2788, Gm15888, Chrna7, Tm2d3, Chsy1, Arrdc4, Akap13, Mfge8, Fanci, Crtc3, Homer2, Tm6sf1, Abhd17c, ENSMUSG00000097016, Rpl15-ps5,
Tsku, Pold3, ENSMUSG00000108866, Relt, ENSMUSG00000110239, Syt9, Ipo7, Tead1, Bmal1, Arl6ip1, Gde1, Ccp110, Slc68a2, Cdr2, Scnn1b, Sh2b1, Tufm, Hirip3, Maz, Zfp764, Inpp5f, Wdr11, Fgfr2, Gpr26, Dock1,
Gm45613, Dpysl4, Pwwp2b, Hras, Lrrc56, Drd4, Tmem80, Deaf1, Zfp358, Cers4, Arhgef7, ENSMUSG00000047935, Ank1, Ddhd2, Gm17484, Lsm1, Bag4, Eri1, Cenpu, ENSMUSG00000064508, Tmem192, Gm45242, Naf1, ENSMUSG00000110594, Ssbp4,
Pik3r2, ENSMUSG00000100691, ENSMUSG00000020887, Dda1, Lsm6, Pkn1, ENSMUSG00000092826, Fbxw9, A230103J11Rik, Siah1a, ENSMUSG00000074178, N4bp1, Heatr3, ENSMUSG00000055968, Mir7071, Tent4b, Mmp15, Ndrg4, Nol3, Hsd11b2, Terf2, Mir7075, Gm25766, ENSMUSG00000110494, Crispld2,
Cox4i1, Emc8, Gm27021, Afg3l1, Exoc8, Map10, Trpc6, Zfp560, ENSMUSG00000110910, Zfp846, Smarca4, Ccdc159, Tmem205, Dpy19l2, ENSMUSG00000093745, Oaf, Bud13, Zbtb16, Layn, Tmem266, Neil1, Clk3, Insyn1, Bbs4, Itga11,
Kbtbd13, Aph1b, Rps27l, Tcf12, Gm27231, Gm36948, Myo5a, ENSMUSG00000111336, ENSMUSG00000111492, Cyb5r4, Morf4l1, Gm37477, Dipk2a, Gm29395, Trpc1, Atr, 1700065D16Rik, Mras, Cdv3, Ackr4, Gm47000, Twf2, Hyal2, Usp4, P4htm,
Plxnb1, Dclk3, Gask1a, Gpkow, Mir1198, Uxt, A230072C01Rik, Gm6023, Pgrmc1, Cd99l2, Tafazzin, Dnase1l1, G6pdx, ENSMUSG00000082244, Rps12-ps1, Cstf2, Gnl3l, A230072E10Rik, Scml2, Gm28718, Kcnb2, Gdap1, Arhgef4, Tmem131, Rfx8,
Map4k4, ENSMUSG00000041878, Tpp2, Gm28055, Pgap1, Coq10b, ENSMUSG00000103030, 1700066M21Rik, 4930558J18Rik, Ppil3, Ndufb3, Hycc2, Stradb, Nbeal1, Klf7, 2810408I11Rik, Plekhm3, ENSMUSG00000094050, ENSMUSG00000088666, Arpc2, Gm29358, Zfp142, Bcs1l, Cdk5r2, Mir375,
Chpf, Tmem198, Epha4, Gm28386, Gm24160, Mrpl44, ENSMUSG00000097564, Trip12, Fbxo36, Scly, Sned1, Thap4, Atg4b, Gin1, Ppip5k2, Gm7160, Ptpn4, Dbi, 3110009E18Rik, Htr5b, Actr3, Il24, Mir135b, Mdm4, Gm29257,
Ppp1r15b, Gm26616, Nav1, Edem3, Shcbp1l, BC034090, Fam20b, Gm28693, Rc3h1, Klhl20, Scyl3, ENSMUSG00000104194, ENSMUSG00000096172, Lmx1a, Ncstn, Copa, Gm26801, 4930527J03Rik, Ahctf1, ENSMUSG00000073486, Coq8a, Gm31728, Mixl1, Acbd3, H3f3a,
Wdr26, Enah, Degs1, Mia3, Mir215, Ptpn14, Smyd2, Tatdn3, Nsl1, Batf3, Ppp2r5a, Gm10516, Gm37055, A730013G03Rik, Sertad4, Gm15867, ENSMUSG00000103867, Fbxo5, Lrp11, Pcmt1, Nup43, Lats1, Sash1, Adat2, Pex3,
Abracl, Arfgef3, Gm32926, Ifngr1, Mtfr2, Stx7, Gm30698, Ncoa7, Rev3l, Traf3ip2os1, Mfsd4b2, Fig4, Smpd2, Cep57l1, Sesn1, Foxo3, Afg1l, Ros1, Cep85l, Gm47641, Fam184a, Septin10, Sowahc, Spock2, Hk1os,
Herc4, Sirt1, Cdk1, Slc16a9, Gm48021, Tfam, Ube2d1, Cisd1, Specc1l, Derl3, Gm16222, Prmt2, Adarb1, Ube2g2, Pfkl, Pdxk, 2610008E11Rik, Mier2, Kiss1r, R3hdm4, Gamt, Plk5, Onecut3, Btbd2, Mob3a,
Izumo4, Matk, Fzr1, Nfic, ENSMUSG00000112084, Washc4, Nuak1, Gm47962, Ric8b, Pwp1, Rtcb, Timp3, ENSMUSG00000054027, 5730420D15Rik, Cep290, Tmtc3, Cpm, Tmbim4, Lemd3, Xpot, Marchf9, Cdk4, Gm23819, ENSMUSG00000040195, ENSMUSG00000087163,
Naca, Rnf41, Cd63, Pik3ip1, Gal3st1, Sec14l2, Tbc1d10a, Aebp1, Grb10, Ppp3r1, Lgalsl, Tmem17, Rel, Pnpt1, ENSMUSG00000081575, Gm8098, Asb3, Erlec1, Stc2, Cpeb4, Efcab9, ENSMUSG00000086243, Spdl1, Gabra1, Gm12153,
Mir8100, Nipal4, Med7, Gm12173, Zfp62, Canx, Grm6, Gm12661, Nhp2, Cdkl3, Uqcrq, Pdlim4, Fnip1, Atox1, Mfap3, Fam114a2, ENSMUSG00000083657, 2810021J22Rik, Rnf187, H3f4, Gm12949, Hs3st3b1, Myocd, Aurkb, Vamp2,
Atp1b2, Tnfsfm13, Tnfsf12, Wscd1, Rap1gap2, Mir132, Mir212, 1700016P03Rik, Abhd15, Sez6, Flot2, Supt6, Sdf2, Mir193a, Atad5, Asic2, Gm38577, Ddx52, Appbp2, Appbp2os, Tbx2, Brip1, Brip1os, Msi2, C030037D09Rik,
Mmd, Luc7l3, Ankrd40, Epn3, Ppp1r9b, ENSMUSG00000047988, Epop, Mllt6, Gm11629, ENSMUSG00000085955, Gm44544, Naglu, Ramp2, Vat1, Etv4, Rundc3a, Slc25a39, Itgb3, Mrc2, Ace, Snord104, Gm22711, ENSMUSG00000105884, Tex2, Psmd12,
Cacng4, ENSMUSG00000087184, Slc39a11, Mtnap1, Vcf1, Kif19a, Hid1, Acox1, Ten1, Galr2, Rnf157, St6galnac1, Srsf2, ENSMUSG00000086902, Timp2, Cbx8, Ccdc40, Tbc1d16, Reno1, Hgs, Arl16, Rab40b, Tbcd, Dnajc27, Itsn2,
Gm3625, Ldah, Wdr35, Msgn1, Cyria, Ywhaq, Gm4419, 9030624G23Rik, Mir6937, Slc26a4, Bcap29, Sypl1, 4933406C10Rik, Snx13, Ifrd1, Gm7008, Mir1938, Dock4, Zfp277, Dnajb9, Mir5627, Nova1, Dtd2, Egln3, Cfl2,
ENSMUSG00000113209, Nfkbia, Fancm, Gm47870, Mgat2, Rpl36al, Klhdc2, L2hgdh, Dmac2l, Tmx1, ENSMUSG00000087109, Jkamp, L3hypdh, Six4, Sgpp1, Akap5, Gphn, Gm48226, Pals1, Plekhh1, Dcaf5, ENSMUSG00000044062, Plekhd1, Srsf5, ENSMUSG00000112880,
Numb, Gm47943, Gm47447, Ptgr2, Zfp410, Gm47484, Syndig1l, Npc2, Dlst, ENSMUSG00000113681, Acyp1, Jdp2, Gm47863, Vash1, Zdhhc22, Gm48459, Gm2139, Sel1l, Galc, Gm47439, Ttc8, Psmc1, Cpsf2, Ndufb1, Slc24a4,
Gm16339, Unc79, Serpina3f, Syne3, Slc25a29, Wdr25, Mok, 4921507G05Rik, Gm26912, Tecpr2, Cinp, Traf3, Gm40578, Coa8, Bag5, Ighv2-7, Ighv6-4, Dync2i1, Net1, Gtpbp4, Gm48888, Edaradd, Ggps1, Arid4b, Hecw1,
Epdr1, Sfrp4, Zkscan8, H2ac15, H2bc15, ENSMUSG00000105580, H3c6, Mrs2, Exoc2, ENSMUSG00000056257, Gmds, ENSMUSG00000113965, D930007J09Rik, Psmg4, Gm47709, Riok1, Cage1, Txndc5, Slc35b3, ENSMUSG00000096932, Mak, Sycp2l, Mcur1, Rnf144b, ENSMUSG00000097375,
Ippk, Sfxn1, Hrh2, Gm48622, Higd2a, Nop16, Rnf44, Tspan17, Gm47816, ENSMUSG00000098328, Smim32, Hnrnpk, Rmi1, Gm47360, Gm48734, Gm47585, Habp4, Slc71a2, Zfp759, 9430065F17Rik, Adamts16, Nkd2, Sdha, Ccdc127, ENSMUSG00000112964,
Ccnh, Rasa1, Hapln1, Atg10, Zcchc9, Serinc5, F2rl1, F2r, Poc5, Hmgcr, Gm47551, Map1b, Gm26559, Kdg4, Srek1, Rnf180, Kif2a, 3830408C21Rik, AI197445, Ercc8, Ndufaf2, Il6st, Fst, Gm47040, Mocs2,
Mrps30, ENSMUSG00000097411, ENSMUSG00000086709, Abhd6, Ptprg, Gm7084, Rps24, Tasor, Ccdc66, Erc2, Glt8d1, Spcs1, Timm23, Parg, Gm17110, Grid1, Tspan14, Gmfb, Ktn1, Naa30, Klhl33, Osgep, Apex1, Gm43766, Or10g3b,
Trav8d-1, Cebpe, Slc22a17, ENSMUSG00000100162, ENSMUSG00000115778, Emc9, Dhrs1, Nop9, Cbln3, Khnyn, Mcpt-ps1, Mphosph8, Gja3, Eef1akmt1, 1700039M10Rik, Kpna3, Kcnrg, Ints6, Fam167a, Bnip3l, Ccar2, 9930012K11Rik, Ppp3cc, Hr, Slc25a30,
Kbtbd6, Diaph3, Tdrd3, Klhl1, Pibf1, Dis3, Fbxl3, Mycbp2, Slain1, ENSMUSG00000115548, Spry2, Dnajc3, Nalcn, Plcxd3, Egflam, Gm16029, Dnajc21, Tars1, Myo10, Marchf6, Osr2, Polr2k, Rnf19a, Ncald, Rrm2b,
ENSMUSG00000115249, Slc25a32, Dcaf13, Dpys, Eif3e, Tmem74, Med30, Ext1, Dscc1, Ly6e, Ly6h, ENSMUSG00000099034, Zfp707, ENSMUSG00000116120, Ccdc166, Nrbp2, 1110038F14Rik, Eif3d, Card10, ENSMUSG00000084864, Pdxp, Galr3, Kcnj4, Dnal4, Atf4,
Cacna1i, Mrtfa, 4930483J18Rik, Xpnpep3, St13, L3mbtl2, Snu13, Gm20324, Poldip3, Ttll12, Nup50, Fbln1, AU022754, Gramd4, Tbc1d22a, Zbed4, Selenoo, Syt10, Cntn1, Pdzrn4, Gxylt1, Gm26371, Adamts20, Pus7l, Irak4,
Rpap3, Gm25668, Rnd1, Arf3, Ddn, Spats2, Nckap5l, Cers5, Spryd3, Rarg, Pde1b, Gm37186, Dnaaf8, ENSMUSG00000008658, Tmem114, Mettl22, Usp7, Litaf, Snx29, Rrn3, Nde1, Cep20, Fgd4, Thap7, Gm49785,
Gnb1l, Rtl10, B3gnt5, Map6d1, ENSMUSG00000116913, Eif2b5, Vwa5b2, Psmd2, Magef1, Vps8, Lpp, ENSMUSG00000097621, Ncbp2as2, Osbpl11, Zfp148, 1700007L15Rik, Ccdc14, Gm49730, Kpna1, ENSMUSG00000086324, Golgb1, Gm49599, Fstl1, Arhgap31, Sidt1,
Boc, Mir3081, Cd47, Cep97, Pcnp, Adamts1, Gm23994, Sod1, Synj1, Smim11, Clic6, Runx1, ENSMUSG00000116838, Tfb1m, 1700102H20Rik, Sft2d1, 4930506C21Rik, Gm49987, Pacrg, Acat2, Tcte2, Afdn, Gm49936, Wdr27, 1600012H06Rik,
Psmb1, Rgmb, Zfp760, Zfp213, Paqr4, Tbc1d24, Rnps1, D330041H03Rik, Eci1, Caskin1, Npw, Percc1, Baiap3, Fbxl16, Rhbdl1, Mettl26, Rab40c, Rab11fip3, Nme4, Neurl1b, Phf1, Cpne5, Btbd9, Gm50240, Gm50245,
Pdxk-ps, Akap8l, Gm50051, Pbx2, ENSMUSG00000092457, Gm20545, Slc25a27, Cyp39a1, Cdc5l, B230354K17Rik, Polh, Xpo5, Polr1c, Yipf3, Dnph1, Gm18735, Kcnh8, Gm27217, Plin5, Kdm4b, Dus3l, Slc25a23, Fer, A930002H24Rik, Ppp4r1,
Ddx11, Mtcl1, L3mbtl4, Epb41l3, Ndc80, Mettl4-ps1, Spdya, Rasgrp3, Strn, Gm6552, Arhgef33, Gm10190, Map4k3, ENSMUSG00000054957, Tmem178, Six2, Msh2, Gm26612, Foxn2, ENSMUSG00000073367, Map3k8, 4833419F23Rik, Gm50096, Mpp7, Trappc8,
Asxl3, ENSMUSG00000086287, Zfp397, Iws1, Bin1, Camk4, ENSMUSG00000097710, Apc, Fam13b, Reep2, Dnajc18, ENSMUSG00000118358, Nrg2, Pcdhgb5, Pcdhgb6, Pcdhgb7, BC037039, Rell2, Gm15334, Yipf5, Lars1, Kcnn2, Pggt1b, Prr16, Snx2,
Snx24, Prrc1, Hmgxb3, Csnk1a1, Piezo2, Wdr7, Atp8b1, Malt1, Tubb6, Seh1l, Gm26910, Ldlrad4, Rnmt, Mims1, Mex3c, Me2, Lipg, Rbfa, Gm27239, Zfp516, Kdm2a, Pcx, Ehbp1l1, Fam89b, Scyl1,
Dpf2, Gm42067, Nudt22, Trpt1, Hnrnpul2, Ubxn1, Incenp, ENSMUSG00000118100, Gm50324, Fads3, Vps37c, Tle4, Vps13a, ENSMUSG00000046388, Ptar1, Tmem252, Dock8, Dmrt3, Vldlr, Rfx3, Lipo3, ENSMUSG00000118513, Pank1, Tnks2, Btaf1,
Cep55, Fra10ac1, Hells, Ccnj, Slit1, Frat1, Pgam1, Mms19, Cnnm1, Gm47936, Entpd7, Lbx1, Oga, Gbf1, Fbxl15, Pcgf6, Pdcd11, Atp5mk, Neurl1a, Rbm20, Emx2os, Fam107b, Sfmbt2, Gm37356, Gm13312,
Arl5b, Nsun6, Pdss1, ENSMUSG00000069136, Spopl, Psd4, Tubb4b, Pmpca, Entr1, Dipk1b, Slc2a6, Brd3os, Cfap77, Setx, Med27, Slc27a4, Zdhhc12, Zer1, Tbc1d13, Gm16323, Prrx2, Gpr107, D330023K18Rik, Gm13405, ENSMUSG00000086216,
Rabepk, Fbxw2, Ttll11, Morn5, Ndufa8, Zbtb6, Rabgap1, Gm44063, Qtman, Orc4, Mbd5, Mmadhc, Gm13483, Arl6ip6, Prpf40a, Nr4a2, ENSMUSG00000084938, 4930555B11Rik, Fign, Cobll1, ENSMUSG00000086881, Galnt3, Gm28638, Bbs5, Phospho2,
Cfap210, Ssb, Metap1d, Hoxd10, Hoxd8, Mtx2, Ccdc141, Zswim2, Arhgap1, Zfp408, Ambra1, Mapk8ip1, Prdm11, Alx4, Trim44, ENSMUSG00000076233, ENSMUSG00000082845, Depdc7, Eif3m, ENSMUSG00000083487, ENSMUSG00000098946, Lgr4, Ccdc34, G630016G05Rik, ENSMUSG00000086328,
Srp14, Bmf, Pak6, Chst14, Knl1, Oip5os1, Rtf1, Cdan1, Mfap1a, Eif3j1, ENSMUSG00000104603, Sema6d, Slc24a5, Fbn1, ENSMUSG00000053615, Cops2, Galk2, Stard7, ENSMUSG00000103957, Bub1, Tmem239, Mrps26, 4930473A02Rik, Atrn, ENSMUSG00000085566,
Gpcpd1, Gm14099, Sel1l2, Bfsp1, Dstn, Ovol2, ENSMUSG00000084837, Kat14, Pet117, Insm1, Nanp, Psmf1, Xkr7, Cbfa2t2, Chmp4b, Map1lc3a, Ergic3, 6430550D23Rik, Nfs1, Romo1, Phf20, Nnat, Plcg1, Srsf6, Hnf4aos,
Slc35h1, Elmo2, Zmynd8, Gm11462, Gm14291, Slc9a8, Spata2, Ptpn1, Nfatc2, ENSMUSG00000087442, Lsm14b, Hrh3, Kcnq2, Eef1a2, Samd10, Il7, Zbtb10, Pag1, Mtfr1, Pde7a, Tbl1xr1, Gm43672, Ect2, 1700125G22Rik, Tnik,
Mynn, Usp13, Gm42692, Zfp267, D3Ertd751e, Sclt1, Gm38200, Ccna1, 4931419H13Rik, P2ry1, Dhx36, Mme, Slc33a1, Gm26850, Ssr3, ENSMUSG00000048916, Rsrc1, Mlf1, Smc4, Ppm1l, Gm17214, Ppid, Etfdh, 4930579G24Rik, Sfrp2,
Lrba, Dclk2, Bcan, Naxe, Mef2d, Pmf1, Ssr2, Clk2, Efna3, Efna4, ENSMUSG00000097004, Adam15, She, Ubap2l, Tpm3, ENSMUSG00000082826, Mrpl9, Zfp687, Sema6c, Mindy1, Adamtsl4, Rprd2, Prpf3, Gm26594, Gm22027,
Rnf115, Polr3c, Igsf3, Ngf, ENSMUSG00000089075, Magi3, Lrif1, Csf1, ENSMUSG00000089664, Gstm4, Sypl2, ENSMUSG00000105961, Gpsm2, Ntng1, Prmt6, ENSMUSG00000105509, Rnpc3, Slc35a3, Agl, Tlcd4, Dnttip2, Ank2, Fam241a, Gar1, Ints12,
Gstcd, Metap1, Gm24728, Znhit6, Fubp1, Dnajb4, Ptger3, Lrrc40, Gm43362, Tmem68, Tgs1, Fam110b, Plekhf2, Ints8, Rad54b, Necab1, Ggh, Pou3f2, Gpr63, Lingo2, Aco1, Ccdc107, Rmrp, Gba2, Rgp1,
Or13c7, Exosc3, Nipsnap3b, Klf4, ENSMUSG00000085654, Dnajc25, ENSMUSG00000092345, Inip, Snx30, Hdhd3, Megf9, Tle1, Lurap1l, Mpdz, Cntln, Haus6, Mllt3, Gm12631, Klhl9, Gm26566, Tusc1, Fggy, Hook1, 9530080O11Rik, Nfia,
Atg4c, Alg6, Cachd1, Dnajc6, Prkaa2, Tmem59, Tceanc2, Glis1, ENSMUSG00000092723, Shisal2a, Btf3l4, Osbpl9, Cmpk1, Gm24045, Faah, ENSMUSG00000028698, Mast2, C530005A16Rik, Gm12866, Rimkla, Zfp69, Bmp8a, Rragc, Gm12905, Maneal,
Rpl28-ps3, 5730409E04Rik, Gja4, ENSMUSG00000087575, Khdrbs1, Stx12, Gm13033, Ahdc1, Wasf2, Wdtc1, Pigv, Crybg2, Extl1, Aunip, Mtfr1l, Syf2, Eloa, E2f2, ENSMUSG00000101493, Sh2d5, Kif17, Ubxn10, Micos10, Plekhm2, ENSMUSG00000094320,
Gm24381, Per3, Chd5, Gm13645, Lrrc47, Wrap73, Gnb1, Atad3a, Atad3aos, Ccnl2, Acap3, Pusl1, Ube2j2, C1qtnf12, Cyp51, Dbf4, Crot, ENSMUSG00000099209, Gm37153, Tmem243, Kcnh2, Cdk5, Chpf2, Crygn, Rbm33,
Kcnk3, Zfp513, Slc4a1ap, Supt7l, Rbks, Babam2, Prr14l, Depdc5, Fam53a, ENSMUSG00000097271, Nicol1, Zfyve28, Rnf4, Sh3bp2, Trmt44, Psapl1, Grpel1, 2210406O10Rik, Nsg1, Otop1, Zfp518b, Rab28, Ccdc149, Arap2, Klf3,
ENSMUSG00000097640, ENSMUSG00000106205, Fam114a1, Mir574, Smim14, Gm43552, ENSMUSG00000107195, Ube2k, Usp46, Snora26, Dancr, Gm43416, Tmem165, Exoc1, Aasdh, Hopx, Cox18, ENSMUSG00000060183, Gm38413, Hnrnpd, Thoc2l, Gm26872, Ephx4, Gm42902, Gm26692,
ENSMUSG00000105421, Fgfrl1, Chfr, Fbrsl1, Gm42596, Ttc28, Foxn4, Gm13828, Rnf10, Triap1, Gatc, Rab35, Pebp1, Vsig10, ENSMUSG00000072688, Spring1, Med13l, Gm5563, Dtx1, Tmem116, Erp29, Acad10, Brap, Ppp1cc, Vps33a,
Zcchc8, Rilpl1, Gm43034, Dnah10, ENSMUSG00000106082, Gm42633, Mrps17, Gusb, Gtf2ird1, Gm42882, Cldn3, Abhd11, Gm43372, Fzd9, Trim50, ENSMUSG00000095502, Ssc4d, Ift22, Mir8116, Ufsp1, Mir6418, Tfr2, Ppp1r35, Cops6, Ap4m1,
Mcm7, 6330403L08Rik, Fscn1, Grid2ip, Rac1, Aimp2, ENSMUSG00000079109, ENSMUSG00000075569, Bhlha15, Bri3, Gpr12, Rpl21, Flt1, Pomp, Uspl1, Mm2pr, Fry, N4bp2l1, Rfc3, Dync1i1, Ica1, Samtor, Capza2, Lrrc4, Smo,
Agbl3, Fam180a, Dgki, Luc7l2, Tcaf1, Tpk1, Cul1, ENSMUSG00000052241, Igf2bp3, Mir148a, Nfe2l3, Hnrnpa2b1, Hoxa9, Pde1c, Lsm5, Kbtbd2, ENSMUSG00000108080, Pyurf, Vopp1, Abcg2, Herc3, Gng12, ENSMUSG00000053442, Foxi3, Kcmf1,
Wbp1, B230319C09Rik, Paip2b, ENSMUSG00000088849, Gm43957, Nat8f3, Gm44790, C87436, Pcbp1, Tpra1, Eogt, Gm44065, Gm20696, Eif4e3, Trnt1, Lrrn1, Sumf1, Thumpd3, Gm43868, Gm43935, Tada3, Arpc4, Vhl, Ghrl, Gm44033,
Rassf4, Cxcl12, Rasgef1a, Csgalnact2, Pex26, M6pr, Gm15884, Atn1, Gm45234, Eno2, Ltbr, Cd9, ENSMUSG00000101162, Rad51ap1, 9330179D12Rik, Tead4, Itfg2, ENSMUSG00000107946, Lrp6, Lockd, Fam234b, Wbp11, Rergl, Cmas, Etnk1,
Etfrf1, Dnai7, Caprin2, ENSMUSG00000085355, ENSMUSG00000095674, Tsen34, Mboat7, Epn1, Zfp787, Gm45841, Rps5, Ube2m, Mzf1, Bicra, Kptn, Pnma8c, ENSMUSG00000086533, Vasp, Gm44698, Klc3, Trappc6a, Bloc1s3, Zfp109, Mir7046, ENSMUSG00000108523
